Pathway: Negative regulators of toll-nf-kappab signaling pathway (TL-NFN)
Species: Drosophila melanogaster
Database: FlyBase signaling pathways
Identifier: FBgg0001053
Parent terms: subgroup of Toll signaling pathway (TL-CAN)

Members (19):
asRNA:CR11538 cact Dcp-1 Drice gro krz lwr mir-210 mir-317 mir-8 mir-958 mir-959 mir-960 mir-961 mir-962 Pli puf senju Ulp1
